# Moyamoya disease

Organism: Homo sapiens
Source: miEAA, MNDR precursor

microRNAs (536):
hsa-mir-29b-1, hsa-mir-153-1, hsa-mir-211, hsa-mir-542, hsa-mir-29b-2, hsa-mir-509-3, hsa-mir-564, hsa-mir-22, hsa-mir-941-1, hsa-mir-766, hsa-mir-520d, hsa-mir-99b, hsa-let-7f-2, hsa-mir-501, hsa-let-7f-1, hsa-mir-3179-2, hsa-mir-506, hsa-mir-376a-1, hsa-mir-1231, hsa-mir-552, hsa-mir-1234, hsa-mir-519c, hsa-mir-1227, hsa-mir-1256, hsa-mir-30d,
hsa-mir-455, hsa-mir-518e, hsa-mir-935, hsa-mir-10a, hsa-mir-520f, hsa-mir-519e, hsa-mir-518a-1, hsa-mir-103a-2, hsa-mir-942, hsa-mir-510, hsa-mir-377, hsa-mir-633, hsa-mir-136, hsa-mir-569, hsa-mir-361, hsa-mir-411, hsa-mir-1285-1, hsa-mir-432, hsa-mir-7-3, hsa-let-7d, hsa-mir-520c, hsa-mir-370, hsa-mir-608, hsa-mir-133b, hsa-mir-2861,
hsa-mir-134, hsa-mir-636, hsa-mir-30e, hsa-mir-494, hsa-mir-655, hsa-mir-30c-2, hsa-mir-638, hsa-mir-147b, hsa-mir-590, hsa-mir-500b, hsa-mir-330, hsa-mir-502, hsa-mir-647, hsa-mir-9-1, hsa-mir-1224, hsa-mir-3605, hsa-mir-517c, hsa-mir-151b, hsa-mir-424, hsa-mir-516a-2, hsa-mir-320c-2, hsa-mir-1302-3, hsa-mir-150, hsa-mir-340, hsa-mir-671,
hsa-mir-15a, hsa-mir-34c, hsa-mir-603, hsa-mir-1229, hsa-mir-512-1, hsa-mir-1293, hsa-mir-320b-1, hsa-mir-450a-2, hsa-mir-182, hsa-mir-301a, hsa-mir-520h, hsa-mir-33b, hsa-mir-320d-1, hsa-mir-1275, hsa-mir-30a, hsa-mir-661, hsa-mir-148b, hsa-mir-302b, hsa-mir-376c, hsa-mir-1233-1, hsa-mir-23a, hsa-mir-31, hsa-mir-17, hsa-mir-19b-2, hsa-mir-646,
hsa-mir-3151, hsa-mir-517a, hsa-mir-146a, hsa-mir-493, hsa-mir-216a, hsa-mir-421, hsa-mir-1249, hsa-mir-505, hsa-mir-135b, hsa-mir-215, hsa-mir-500a, hsa-mir-24-2, hsa-mir-520a, hsa-mir-718, hsa-mir-133a-1, hsa-let-7a-3, hsa-mir-92b, hsa-mir-378d-2, hsa-mir-93, hsa-mir-367, hsa-mir-3692, hsa-mir-425, hsa-mir-199a-1, hsa-mir-346, hsa-mir-30b,
hsa-mir-511, hsa-mir-583, hsa-mir-198, hsa-mir-614, hsa-mir-652, hsa-mir-548b, hsa-mir-130b, hsa-mir-577, hsa-mir-519d, hsa-mir-509-2, hsa-mir-218-2, hsa-mir-611, hsa-let-7g, hsa-mir-521-1, hsa-mir-25, hsa-mir-302c, hsa-mir-24-1, hsa-mir-637, hsa-mir-449c, hsa-mir-193a, hsa-mir-128-1, hsa-mir-2110, hsa-mir-598, hsa-mir-760, hsa-mir-1207,
hsa-mir-195, hsa-mir-610, hsa-mir-326, hsa-mir-329-2, hsa-mir-600, hsa-mir-589, hsa-mir-302f, hsa-mir-124-2, hsa-mir-561, hsa-mir-194-1, hsa-mir-365a, hsa-mir-570, hsa-mir-515-2, hsa-mir-767, hsa-mir-532, hsa-mir-527, hsa-mir-197, hsa-mir-663a, hsa-mir-491, hsa-let-7b, hsa-mir-190a, hsa-mir-124-3, hsa-mir-873, hsa-mir-484, hsa-mir-922,
hsa-mir-29a, hsa-mir-1302-1, hsa-mir-16-1, hsa-mir-591, hsa-mir-1245b, hsa-mir-362, hsa-mir-10b, hsa-mir-548a-1, hsa-mir-1260a, hsa-mir-378f, hsa-mir-382, hsa-mir-518c, hsa-mir-106a, hsa-mir-133a-2, hsa-mir-513a-1, hsa-mir-216b, hsa-mir-337, hsa-mir-320b-2, hsa-mir-1297, hsa-mir-630, hsa-mir-320d-2, hsa-mir-297, hsa-mir-202, hsa-mir-132, hsa-mir-378a,
hsa-mir-642b, hsa-mir-200a, hsa-mir-944, hsa-mir-1285-2, hsa-mir-567, hsa-mir-187, hsa-mir-1286, hsa-mir-431, hsa-mir-1301, hsa-mir-621, hsa-mir-19a, hsa-mir-668, hsa-mir-635, hsa-mir-518a-2, hsa-mir-1299, hsa-mir-514b, hsa-let-7i, hsa-mir-599, hsa-mir-1233-2, hsa-mir-128-2, hsa-mir-592, hsa-mir-193b, hsa-mir-1266, hsa-mir-16-2, hsa-mir-933,
hsa-mir-504, hsa-mir-642a, hsa-mir-1246, hsa-mir-1180, hsa-mir-186, hsa-mir-1322, hsa-mir-323b, hsa-mir-302e, hsa-mir-122, hsa-mir-183, hsa-mir-941-3, hsa-mir-125b-1, hsa-let-7a-1, hsa-mir-15b, hsa-mir-127, hsa-mir-452, hsa-mir-374a, hsa-mir-660, hsa-mir-1296, hsa-mir-454, hsa-mir-488, hsa-mir-708, hsa-mir-140, hsa-mir-602, hsa-mir-513a-2,
hsa-mir-514a-2, hsa-mir-572, hsa-mir-298, hsa-mir-492, hsa-mir-199b, hsa-mir-32, hsa-mir-342, hsa-mir-328, hsa-mir-449a, hsa-mir-194-2, hsa-mir-545, hsa-mir-222, hsa-mir-515-1, hsa-mir-522, hsa-mir-1245a, hsa-mir-129-2, hsa-mir-135a-2, hsa-mir-526a-1, hsa-mir-1827, hsa-mir-106b, hsa-mir-148a, hsa-mir-615, hsa-mir-550a-3, hsa-mir-516b-1, hsa-mir-422a,
hsa-mir-335, hsa-mir-135a-1, hsa-mir-605, hsa-mir-548a-2, hsa-mir-520g, hsa-mir-299, hsa-mir-497, hsa-mir-130a, hsa-mir-3196, hsa-mir-544b, hsa-mir-20b, hsa-mir-582, hsa-mir-495, hsa-mir-378b, hsa-mir-149, hsa-mir-513b, hsa-mir-101-1, hsa-mir-378c, hsa-mir-378d-1, hsa-mir-571, hsa-mir-503, hsa-mir-296, hsa-mir-539, hsa-mir-204, hsa-mir-658,
hsa-mir-196a-1, hsa-mir-451b, hsa-mir-1181, hsa-mir-92a-2, hsa-mir-3679, hsa-mir-519a-1, hsa-mir-96, hsa-mir-409, hsa-mir-1271, hsa-mir-154, hsa-mir-1258, hsa-mir-489, hsa-mir-507, hsa-mir-490, hsa-mir-513c, hsa-mir-383, hsa-mir-619, hsa-mir-379, hsa-mir-320c-1, hsa-mir-1302-5, hsa-mir-221, hsa-mir-338, hsa-mir-520b, hsa-mir-155, hsa-mir-26a-1,
hsa-mir-521-2, hsa-mir-34b, hsa-mir-181b-1, hsa-mir-1302-7, hsa-mir-499a, hsa-mir-526a-2, hsa-mir-147a, hsa-mir-584, hsa-mir-101-2, hsa-mir-593, hsa-mir-218-1, hsa-mir-518f, hsa-mir-1323, hsa-mir-199a-2, hsa-mir-18a, hsa-mir-3179-3, hsa-mir-1302-4, hsa-mir-26b, hsa-mir-190b, hsa-mir-20a, hsa-mir-654, hsa-mir-450a-1, hsa-mir-191, hsa-mir-550b-2, hsa-mir-139,
hsa-mir-95, hsa-mir-498, hsa-mir-181b-2, hsa-mir-3940, hsa-mir-378e, hsa-mir-641, hsa-mir-1303, hsa-mir-769, hsa-mir-1287, hsa-mir-124-1, hsa-mir-627, hsa-mir-451a, hsa-mir-345, hsa-mir-548d-2, hsa-mir-449b, hsa-mir-624, hsa-mir-365b, hsa-mir-758, hsa-mir-4306, hsa-mir-1179, hsa-mir-512-2, hsa-mir-363, hsa-mir-325, hsa-mir-210, hsa-mir-519b,
hsa-mir-622, hsa-mir-34a, hsa-mir-548d-1, hsa-mir-142, hsa-mir-223, hsa-mir-544a, hsa-mir-27b, hsa-mir-617, hsa-mir-208a, hsa-mir-3148, hsa-mir-105-1, hsa-mir-205, hsa-mir-499b, hsa-mir-141, hsa-mir-105-2, hsa-mir-138-2, hsa-mir-9-2, hsa-mir-520e, hsa-mir-612, hsa-let-7a-2, hsa-mir-29c, hsa-mir-144, hsa-mir-650, hsa-mir-103b-1, hsa-mir-146b,
hsa-mir-138-1, hsa-mir-629, hsa-mir-450b, hsa-mir-519a-2, hsa-mir-129-1, hsa-mir-433, hsa-mir-1-1, hsa-mir-1228, hsa-mir-1302-8, hsa-mir-376b, hsa-mir-1-2, hsa-mir-378h, hsa-mir-874, hsa-mir-423, hsa-mir-99a, hsa-mir-744, hsa-mir-196b, hsa-mir-145, hsa-mir-26a-2, hsa-mir-596, hsa-mir-514a-3, hsa-mir-331, hsa-mir-181a-2, hsa-mir-126, hsa-mir-184,
hsa-mir-28, hsa-mir-550b-1, hsa-mir-375, hsa-mir-663b, hsa-mir-551a, hsa-mir-23b, hsa-mir-323a, hsa-mir-92a-1, hsa-mir-217, hsa-let-7c, hsa-mir-525, hsa-mir-3163, hsa-mir-483, hsa-mir-7-1, hsa-mir-410, hsa-mir-632, hsa-mir-302d, hsa-mir-125b-2, hsa-mir-214, hsa-mir-1226, hsa-mir-1247, hsa-mir-30c-1, hsa-mir-185, hsa-mir-151a, hsa-mir-429,
hsa-mir-628, hsa-mir-526b, hsa-mir-3179-1, hsa-mir-1302-6, hsa-mir-1302-2, hsa-mir-3130-1, hsa-mir-302a, hsa-mir-188, hsa-mir-192, hsa-mir-941-4, hsa-mir-1236, hsa-mir-376a-2, hsa-mir-373, hsa-mir-374b, hsa-mir-212, hsa-mir-648, hsa-mir-208b, hsa-mir-153-2, hsa-mir-339, hsa-mir-625, hsa-mir-143, hsa-mir-7-2, hsa-mir-657, hsa-mir-324, hsa-mir-98,
hsa-mir-21, hsa-mir-19b-1, hsa-mir-487a, hsa-mir-448, hsa-mir-381, hsa-mir-550a-1, hsa-mir-1273c, hsa-mir-378i, hsa-mir-152, hsa-mir-514a-1, hsa-mir-33a, hsa-mir-103a-1, hsa-mir-369, hsa-mir-550a-2, hsa-mir-372, hsa-mir-181d, hsa-mir-516b-2, hsa-mir-548a-3, hsa-mir-574, hsa-mir-938, hsa-mir-200c, hsa-mir-2355, hsa-mir-616, hsa-mir-320a, hsa-mir-659,
hsa-mir-378g, hsa-mir-329-1, hsa-mir-487b, hsa-mir-524, hsa-mir-877, hsa-mir-100, hsa-mir-508, hsa-mir-640, hsa-mir-509-1, hsa-mir-1909, hsa-mir-662, hsa-mir-9-3, hsa-mir-516a-1, hsa-mir-518b, hsa-mir-523, hsa-mir-371a, hsa-mir-224, hsa-mir-200b, hsa-mir-885, hsa-mir-301b, hsa-mir-3130-2, hsa-mir-1915, hsa-mir-181c, hsa-mir-18b, hsa-mir-485,
hsa-mir-300, hsa-mir-103b-2, hsa-mir-181a-1, hsa-mir-1202, hsa-mir-384, hsa-let-7e, hsa-mir-27a, hsa-mir-548c, hsa-mir-125a, hsa-mir-3186, hsa-mir-675
